Organism: Homo sapiens
Source: Gene Ontology annotations
Aspect: biological process
Evidence codes: IEA electronic annotation; IMP mutant phenotype; ISS sequence or structural similarity

Genes annotated directly (5):
- KCNA5 (potassium voltage-gated channel subfamily A member 5): involved in, IEA
- MEGF10 (multiple EGF like domains 10): involved in, IMP PMID:31267131; IEA
- MIR199A1 (microRNA 199a-1): involved in, IMP PMID:23764775
- PPARD (peroxisome proliferator activated receptor delta): involved in, IEA
- SOX15 (SRY-box transcription factor 15): involved in, IEA; ISS PMID:17363903

Further genes annotated to more specific terms (4):
ATF2, GATA6, MALAT1, MEIS2

GO term: positive regulation of myoblast proliferation
Any process that activates or increases the frequency, rate or extent of myoblast proliferation.
Identifier: GO:2000288
Parent terms: is a positive regulation of cell population proliferation; is a regulation of myoblast proliferation
Regulates: positively regulates myoblast proliferation
Child terms with annotated genes: positive regulation of cardiac muscle myoblast proliferation (4)
